immunodeficiency 108
Mus musculus, Alliance of Genome Resources disease annotations

A primary immunodeficiency disease that is characterized mainly by autoinflammation, often manifest as onset of recurrent episodes of abdominal pain associated with fever and elevated inflammatory markers around adolescence and that has material basis in homozygous mutation in the CEBPE gene on chromosome 14q11.

Identifier: DOID:0061077
Synonyms: IMD108; immunodeficiency-108 with autoinflammation; Pelger-Huet-like anomaly and episodic fever with abdominal pain
Parent terms: is a autosomal recessive disease; is a primary immunodeficiency disease; is a Fever; is a Abdominal Pain; is a leukocyte disease
Evidence codes: IEA electronic annotation

Associated genes (1):
- Cebpe (CCAAT/enhancer binding protein epsilon): implicated via orthology, IEA based on CEBPE (Hsa)
